Organism: Homo sapiens
Source: miEAA, miRTarBase mature

microRNAs (32):
- hsa-miR-106a-5p
- hsa-miR-106b-5p
- hsa-miR-130b-5p
- hsa-miR-17-5p
- hsa-miR-20a-5p
- hsa-miR-20b-5p
- hsa-miR-3184-3p
- hsa-miR-329-5p
- hsa-miR-3613-3p
- hsa-miR-3662
- hsa-miR-377-5p
- hsa-miR-4753-3p
- hsa-miR-4768-5p
- hsa-miR-491-3p
- hsa-miR-519a-3p
- hsa-miR-519b-3p
- hsa-miR-519c-3p
- hsa-miR-519d-3p
- hsa-miR-520f-5p
- hsa-miR-526b-3p
- hsa-miR-548az-5p
- hsa-miR-548t-5p
- hsa-miR-6086
- hsa-miR-630
- hsa-miR-655-5p
- hsa-miR-6750-3p
- hsa-miR-6817-3p
- hsa-miR-6833-3p
- hsa-miR-6873-3p
- hsa-miR-7110-3p
- hsa-miR-767-5p
- hsa-miR-93-5p

microRNA set: TMEM196
